Organism: Homo sapiens
Source: miEAA, NPInter mature

microRNAs (1):
- hsa-miR-1306-3p

microRNA set: DLGAP1-AS5
